# mRNA functions: binding: PUF

Organism: Caenorhabditis elegans
Source: WormCat

Genes (12):
- fbf-1 (Fem-3 mRNA-binding factor 1)
- fbf-2 (Fem-3 mRNA-binding factor 2)
- prpf-4 (Serine/threonine-protein kinase PRP4 homolog)
- ptb-1 (RRM domain-containing protein)
- puf-11 (PUM-HD domain-containing protein)
- puf-12 (Pumilio domain-containing protein 12)
- puf-3 (PUM-HD domain-containing protein)
- puf-5 (Pumilio domain-containing protein 5)
- puf-6 (Pumilio domain-containing protein 6)
- puf-7 (Pumilio domain-containing protein 7)
- puf-9 (PUM-HD domain-containing protein)
- T14B4.1 (tRNA/rRNA methyltransferase SpoU type domain-containing protein)
